SGK3 (serum/glucocorticoid regulated kinase family member 3)
Homo sapiens, KEA3, PIPs library

Content: binding partners predicted by PIPs

Interacting proteins (42):
EXOC2, LCP1, CYTH1, NEK8, HNRNPK, NFATC2, ILK, SGK2, HSP90AA1, SGK1, CCNT2, TRIM39, PSMC1, YWHAQ, PRKCI, YWHAH, RPS6KA1, DOK5, PKN2, ITGB3, BRAF, CD2AP, AKT3, WDHD1, PRKCB,
CAMK1, RAVER1, SEC13, NHERF2, PRKCE, ARNT, RPS6KA3, MTOR, PRKCA, PKN1, PDPK1, PRKACA, FSHB, RAC1, AKAP8L, RPS6KB2, RPS6KB1
